Organism: Drosophila melanogaster
Source: Gene Ontology annotations
Aspect: cellular component
Evidence codes: IBA biological aspect of ancestor; IDA direct assay

Genes annotated directly (2):
- Hydr2 (alpha/beta hydrolase2): is active in, IBA
- Fuca (alpha-L-fucosidase): located in, IDA PMID:26101846

GO term: sperm plasma membrane
A plasma membrane that is part of a sperm cell.
Identifier: GO:0097524
Parent terms: is a plasma membrane
